Set: Glycolysis / Gluconeogenesis
Species: Caenorhabditis elegans
Database: WormEnrichr library KEGG 2019
Set type: genes taking part in a curated pathway

Genes (42):
acs-19, adh-1, adh-5, aldo-1, aldo-2, alh-1, alh-11, alh-12, alh-2, alh-4, alh-5, alh-9, C01B4.6, C50D2.7, D2063.1, dlat-1, dlat-2, dld-1, enol-1, fbp-1, gpd-1, gpd-2, gpd-3, gpd-4, gpi-1,
hxk-1, ipgm-1, ldh-1, pck-1, pck-2, pdha-1, pdhb-1, pfk-1.1, pfk-1.2, pgk-1, pgm-1, pgm-2, pyk-1, pyk-2, sodh-2, tpi-1, Y19D10A.16
